# SCC-15

Organism: Homo sapiens
Source: Harmonizome dataset Klijn et al., Nat. Biotechnol., 2015 Cell Line Gene Expression Profiles
Set type: cell line
Association: gene-cell line associations by differential expression of gene across cell lines
Measurement: gene expression by RNA-seq

Human tongue squamous cell carcinoma cell line. (BRENDA Tissue and Enzyme Source Ontology, BTO_0005102)

High expression (723):
ARHGEF37, GSTP1, SOX15, DAB2IP, COQ4, SLC2A9, ZNRD2, SLC31A2, LTO1, IFI27L2, MRRF, CSNK1A1, RN7SL1, CDK9, MED27, PROM2, FKBP15, DOLPP1, PSMB7, DOLK, SCYL1, NADSYN1, IRF9, ENTPD3, SPOUT1,
PAK6, SART1, TRIM14, GLE1, RCE1, C3orf38, SURF2, FAM86C1P, ABITRAM, CFL1, RAD23B, ALG2, RXRA, FAT2, FOXK1, ZER1, CTTN, BRMS1, REXO4, ZDHHC12, RBM14-RBM4, PC, TXNDC17, FBXL18, KDM2A,
NDUFA8, USP43, DUOX1, TRUB2, DCUN1D5, GPATCH2, PLSCR1, RAB14, PCNX3, TSSC4, DUSP11, TMEM250, CFAP251, DPF2, RBM4, NTMT1, SSH3, IFNGR1, RELA, ATP6V1G1, UBAC1, CCND1, TUBB4B, GNA15, TRIM16,
TRMO, BICD2, LOC389831, CDH3, FAM86JP, DUSP10, DHRS7B, COL17A1, CDK2AP2, NXN, TBC1D2, PITPNM1, PPP4R4, SSNA1, EDF1, TOM1L2, CYSRT1, GTF3C5, AP5B1, TAGLN2, EDARADD, STAP2, PLCXD2, N4BP1, BBLN,
SLC27A4, CLTB, URM1, CRSP8P, TRIM5, TMEM134, FADD, IRF7, LRRC8A, TRIM6-TRIM34, PKP3, DLG1-AS1, SURF6, GIPC1, PML, BANF1, WNT4, PPP1CA, RPS6KB2, ASB6, PPP1R13L, CORO1B, KCNK7, TGM1, STARD5,
ANXA1, ARPC5L, PSMD5, ENTPD3-AS1, AP2M1, ENDOG, MIEF2, TTLL11, PRPF4, GOLGA1, PTPA, TPCN2, RN7SL2, LOC100130547, ZNF385A, TNFAIP2, CD82, SF3B5, TRIM32, RPL35, AJUBA, OAS3, OLFML2A, PTPRK, LOC100130987,
FRMD8, SFN, SLC71A2, YJU2, PCYT1A, TOX4, PARP9, EIF5A, ZDHHC24, DHX58, TRIM21, JUNB, ZFAND2A, OAS2, PTGES2, MIR22, LRSAM1, MRPS22, IFI27, AK8, RBM18, RIN2, GOLGA2, DENND2C, TMEM102,
SLFN5, LHB, CYB5D2, EXOC6B, POLD4, SF3B2, TFG, BTBD10, EIF1AD, NELFB, ZBTB43, SHPK, GBP3, CHMP2B, HMOX2, KCTD11, YIF1A, BAIAP2, FAM110A, SET, TVP23C-CDRT4, PSMB6, PDCL, SAMD9, SPACA9,
ALOXE3, MORC3, MRPS17, TMEM203, TRAF2, GALNT18, BLCAP, MTFR2, TVP23C, FSCN1, NDOR1, TICAM1, CXCL16, CARD19, TAX1BP3, ECHDC1, KAT5, FLII, HRAS, SLC2A12, CHCHD2, VAV2, MXD1, HERC6, SH3BP1,
RPS12, RNF20, TPRA1, CDRT4, SUSD6, JUP, NDUFV1, TMEM40, SIRT6, CIZ1, SCPEP1, COL27A1, ENTPD7, UPP1, EIF2AK2, PLEKHF1, S1PR5, OAS1, AFAP1L2, TOP6BL, DYNC2I2, SEC61G, MAP3K11, JAG2, TRIM6,
GMPR2, MRPL17, RABGGTA, RAD9A, MRPS2, AK1, L3MBTL3, ZMYND15, TTF1, PCDH1, MGAT1, TRIM78P, NIBAN2, MOV10, FUBP3, OTUD1, MED31, SWI5, P2RX5-TAX1BP3, LSR, GTF2F1, CORO2A, FBXW2, IL4R, FAIM,
TRIM22, IFI6, HAS3, LAMB3, EFNB1, PAPLN, MAPKAP1, OTUB1, CIMIP2A, NECTIN1, NIPAL1, ENTR1, MIGA2, DTX3L, FRRS1, PPFIA1, ZC3H12A, TNFSF10, SIRPB2, CEACAM19, TBC1D23, S100A2, GTF2B, SRA1, WDR5,
MAP3K13, RNF121, TOLLIP, TRAF7, ALDH16A1, PTBP3, EHBP1L1, SLC12A6, ITPKC, MINK1, SLC6A9, ABCF3, NDRG2, PERP, HAP1, TMEM11, HSPA1L, RPS6KA4, SLC2A6, LAMP3, LGALS8-AS1, PIGL, TOR1A, TNFAIP3, INIP,
MYO1B, FGF11, SLC16A1, VANGL1, ANKRD13D, DNAJC25-GNG10, PEX3, IPPK, C14orf119, TRIM11, GFM2, C3, RNF7, PTGES, BCAS2, C9orf163, DHCR7, H3C4, C9orf85, PRRG4, BSG, HBS1L, HELZ2, VTA1, MIR22HG,
MED22, RNF167, CLTRN, FPGS, CDK7, ASS1, RAP2B, ZDHHC13, ISG15, DBT, DHDH, ARTN, CENPW, CEBPB, H2AC7, CAPN1, NOP10, FXYD5, DDX60, ARHGEF19, LPCAT4, SYTL3, MRPL52, STX5, TRIM34,
AIP, SEC61B, PGAM1, MICALL1, NEK11, SLC29A3, LAMTOR1, DDX24, MAN1B1, NDUFB7, CTSV, DPM2, JMJD7, RABL6, MRPL11, NDUFS4, RAB38, PLSCR3, DERL2, TMEM79, ZNF488, WNT2B, IFT57, PLEKHG3, PEDS1,
LRFN4, GANC, PLD2, GAPVD1, GSDMD, TACO1, CCDC24, F3, CEL, MX1, RIN3, DYNC2H1, HSPA5, DUSP7, GRHL3, MEAK7, CLMB, TRAPPC1, H2BC4, SPECC1, AGTRAP, RPLP0, PAQR7, DLK2, PELO,
TYMP, DRG2, EHHADH, ZNF658, KIAA0753, SELENOT, TNIP1, B4GALT4, PARP10, TASP1, GPC1, NCOA4, TMEM256-PLSCR3, TM9SF1, RPL8, IFI35, TRAFD1, FEZ1, MRPL41, PTGS1, ZNF133, ANAPC15, LOC100129034, LY6K, ATP1B3,
MOB2, PLCH2, IFITM3, ZNF114, DLG1, IFIT1, ARHGEF18, RPA3, RNF13, GPR107, IL15RA, SLC4A11, FRMD4B, ERP44, SLC2A8, RGS12, RNF146, RHOV, CARD6, IFT43, TJP2, ADORA2B, GPR108, IRF3, NDFIP2,
MRPL55, FIBP, SLC25A28, FAM120A, CTSH, KLC3, MAST4, RIOK3, COX6A1, BAD, ARHGEF4, PRKD2, TRIM68, RANGAP1, SLC3A2, RAB1B, PSME2, PJA1, SP110, LGALS3BP, MRPL50, PARP14, SLC9A1, DDR1, DPP3,
NFKBIA, IGFBP6, SPINT1, HSPA1A, NAPRT, BIRC2, CHLSN, ANKRD65, YIPF2, SLC22A20P, FBXO27, FXYD3, AQP3, ANAPC2, COMMD5, PRNP, RWDD2B, NRARP, ARPC2, KRT80, PEX11G, TMEM9B, ATP2C1, PEX16, YY1,
CORO6, SLC5A10, FKTN, FCF1, ADAM8, DNAJB1, EMC6, CYP1A1, JPT1, GSTZ1, DGKA, SLC36A1, ENDOV, PSMA6, BAG3, C1QTNF6, NXT1, TIMMDC1, OSTF1, ELOB, BCL2L2, C11orf58, TRMT61A, DDX49, DENND2B,
COASY, TUT7, BMP1, INKA1, PDLIM1, CCDC85C, FBXW5, COXFA4L3, ZNF812P, CHPF, BCO2, TTPAL, DR1, RNH1, DRAP1, SEC16A, LLGL1, MNAT1, DEPP1, COA8, SH2D3A, SNX31, SEC14L2, WNT3, GSDME,
CLDND1, PRKCH, PROSER2, SPAG1, CSRP2, TOR2A, PISD, HSPA1B, CAGE1, GADD45GIP1, ST6GALNAC2, AIMP2, LYPD3, ZBTB4, CCT6A, FGFR3, LOC100288181, ZNF219, FHOD3, PSMB5, LGALS8, SNHG7, FGF7P3, PODNL1, SIAH2,
FANCC, NMU, FAM89B, ESRRA, NAP1L4, TK1, BBX, ARL4D, HSP90AA1, ALS2CL, ACVR1C, TDRD7, KLC2, STOM, KCTD5, TXN, LOC730081, MTLN, PPP6C, GRN, GLT8D2, TINAGL1, PRDX5, LOC100288842, PSMF1,
PTRH1, ATP10D, IFIT3, DNAJC25, SACK1G, LOC554249, TRAF3IP2, USP31, SPAG7, STAT2, IKBKE, DDB2, C1R, VSIR, SDC1, DDX31, MYH16, RHBDF2, DAAM1, WDR38, RABGAP1, MARK2, SURF4, CD47, GALNT3,
DBR1, THSD1, MAPKBP1, FERMT1, ITGB4, PSMD9, RECQL5, VTI1B, LOC100507412, MRPL38, CCNK, RARG, TVP23B, DTX2, GRK2, LAMA3, CCDC28A, RPL12, MATN2, NCF2, URB1, LOC100506411, SLC7A5, ATF7IP, HACD2,
RNF141, INO80C, SIVA1, ALG14, GTF3C4, HDAC9, ATPAF2, IL20RB, CHMP1A, ADA, NIPSNAP3A, PFN1, ETV7, ZNF319, PYCARD, AURKB, SENP3, MARVELD2, ARF1, SLC71A3P, BATF2, ARHGAP23, SBNO2, COX19, DPH7,
SLC16A1-AS1, BORCS6, ALG1L1P, MTA2, ALKBH3, TRPV4, BMS1, DNAH5, ARFIP2, STON2, PLCB3, HOMEZ, CMA1, DHRS3, SYTL1, TECPR2, TMEM41A, ABCA1, ADRM1, GM2A, PPL, OCIAD2, PYCARD-AS1

Low expression (847):
SNORA55, SNORA20, HS2ST1, HNRNPU, KATNAL2, NBPF14, COX20, MAN2A2, C4orf46, MCM3AP-AS1, HMGN1, ZNF254, LINC00235, FAM87B, SNORD4B, SMIM45, LINC01144, TAS2R5, CERS2, POGK, TADA1, KMT5B, RANBP9, SSX2IP, CHKA,
POGZ, ZNF239, VASH2, NDST2, CDK19, ANGEL2, PPP6R3, MCM3AP, ZNHIT6, RIBC1, NT5DC3, MINAR1, MIR590, RCOR3, RAPGEF6, THAP12, RO60, AHCTF1, BICRAL, SNORA29, RAPGEF2, PTPRG-AS1, LINC01140, TRIM24, SYNC,
MCUR1, LOC100652768, IPO5P1, ATP6AP1L, E2F3, SNAI3-AS1, ZKSCAN8P1, LPIN2, CASD1, PPP3CB, NUDT3, VPS36, RSAD1, C2orf69, ZYG11B, PCOLCE-AS1, GATAD2B, GDF9, PANK1, SNORD52, BTBD1, DESI2, SCARNA9, ARB2A, SNRNP48,
PPOX, SNORD19, NSF, ZNF493, GNG5, GXYLT1, ZMYM4, SNORD1A, LOC286367, ZNF695, EID2B, RHOQ, TM2D3, TMTC4, EIF4ENIF1, INE1, RBBP4, ZNF124, DIP2A, JADE1, FBXL22, DECR2, TMEM170B, AP4M1, LOC100506730,
CEP120, LMOD1, GTF3A, SELENOF, PIK3R3, FBXO30, SLFNL1-AS1, CNST, GPM6B, CACNB4, LOC100506538, CCDC81, PRR4, LINC00852, DENND5B, FAM149B1, RSPH9, ZC3H7A, ACTA1, DDTL, MIER3, USP12, SIRT1, ZNF800, BRWD1,
RC3H1, PTPRG, WHAMMP3, ACAT1, APOBEC2, CEP295, C2orf92, DDHD1, CCDC90B, MTFR1L, HSD17B14, CCDC102B, MT-TM, SGK2, RNF214, SNORD102, IREB2, LOC100506458, NPIPA1, MACIR, SPG21, DDC, GRB10, CCDC107, SH3GLB1,
EBLN2, TPSG1, CELF3, DNAJB13, KCNQ4, RBBP5, PI4KA, SNORD45B, AGO1, KLHL15, GEMIN8, BCLAF3, VKORC1L1, IDE, PLCB1, MT-TH, HP1BP3, EEIG2, ZBTB12, PHLPP2, DPY19L3, IPO9, KRIT1, LRP8, UBE4A,
TMPRSS5, UBE2D4, UFC1, PTCH2, SNORA27, NPIPA2, DDR2, LOC493754, DENND4B, ACRV1, PHIP, FBXL17, SMYD3, GNPTAB, ALG9, GNB1, MT-TA, TRRAP, MDM4, DDT, DUSP2, TM9SF3, LSS, USP34, ARHGEF39,
DLD, CENPF, MTMR6, PCOLCE, IVNS1ABP, UROS, C2orf72, AQP1, FOXJ3, USPL1, DERL3, ZNF318, SEC22C, MACROD2, LRRC17, WAPL, PYGO2, PAXIP1, FLVCR1, RGMB-AS1, ZNF322, C1orf52, ALDH9A1, CRACD, SPDYE3,
RBBP7, CFAP126, BCOR, QTMAN, PRDX3, RNF38, DCK, LINC00997, ZSCAN26, SCMH1, MT-TR, NADK, AAMDC, NSMCE4A, ABHD18, ZNF670-ZNF695, GNRH2, TBC1D12, FTCD, DDHD2, TSPYL2, ZFX, TRAPPC2, MSANTD2, SNX27,
BLTP3B, PIM2, ARNT, AXIN2, EGFL8, LOC100506562, ATP6V0E2, SNORD79, OAZ2, POLH, AMOT, GCFC2, NDRG3, UBAP2L, CNTF, RIMKLA, MFSD8, TNPO3, CNNM3, MT-TG, MIR4461, DIAPH2, NPIPA3, PMPCB, SNORD84,
YPEL1, MAST2, CILK1, SOCS5, ACADSB, CEP135, KMT2E, MEIOC, MSH5, TRAF5, SEC23IP, DAXX, LOC644961, SLC25A51, SPCS2, LEAP2, ENO4, UBN2, CHD1L, POLR2B, NBPF8, SRRM5, LOC100130357, HSDL1, LYG1,
GUSB, SLC25A40, CPSF7, GNG3, CAPZA2, RNASEH1-DT, EZH2, LIN54, ACAA2, NAGA, ZNF451, TCN2, OTUD3, CLCN5, KIF28P, FAM20B, RUFY3, SNORD4A, BEND3P3, ATG10, PKLR, CLEC4A, LOC171391, CHD1, ANKRD39,
UBR3, LOC100653061, SNX25, ZNF182, TMEM150C, MBTPS2, MMP24, CCDC30, LOC100507557, LINC01347, PPP2R5D, KMT2A, RFX7, MGC15705, ZNF789, PDS5B, PROCA1, SPATA1, LOC100129924, FAM76B, VPS13C, TMEM231, LINC01128, RYBP, PPP1R15B,
TUBB1, MKLN1, TSHZ1, LOC646471, KPNA3, LOC100507250, TXLNG, TUBA8, FRA10AC1, DMXL1, SNORD20, ATM, RNF5, FCER1G, XYLB, SLC16A4, RNFT2, RHOA, EIF1AX, H2AZ2, USP1, LOC389906, UCHL5, ETFDH, RAB11FIP3,
ATE1, NAXE, COP1, ALG8, CLK2, SCAF8, NBPF11, TERT, NPIPA5, PHF3, TMEM81, MAP3K15, CAMK1, USP3, JADE3, MEAF6, SIDT2, CRAT, SAP30, PCNT, COMMD10, MSH5-SAPCD1, BMPR1A, TTC28, HES6,
LOC100507487, LSM2, PSMG1, OCLM, LOC729162, SMAP1, SOS1-IT1, USP24, STT3B, EFCAB10, BMP6, MIR761, UVRAG, NFYA, ZNF669, SNORD81, ZKSCAN3, NDUFAF3, MGC72080, CGREF1, LOC100506124, ZBTB24, PTPN18, DAP3, GNAZ,
RRM2B, MTMR12, ANO7, KMT2C, SLC25A33, RCHY1, DTNBP1, SSPOP, ZNF25, METTL2B, ZNF674-AS1, AGO4, NDUFS2, DDX3X, ATG16L2, SNORD45A, ZBTB21, ENTPD1, HOOK3, CC2D1B, SCARNA27, TUBB, PBRM1, ASB14, MSS51,
CASS4, LCA5L, ASH1L, MIR1254-1, PSMD6-AS2, MED17, LPGAT1, ANKRD13C, LMO4, VPS26B, CCDC152, DET1, ELAPOR2, DLAT, RNF5P1, NBPF15, MYO9A, ENTPD1-AS1, RPRD2, HNRNPA3P1, NKTR, N4BP2L2-IT2, ACAD8, SLC26A4, FANCF,
LINC00926, FNIP1, EHMT2, HPCAL1, CAPN7, RP2, PUS7, MICU1, SNORA26, TRAM2-AS1, ZBED4, GRAMD1A, LARP1B, MYSM1, LOC283588, POLG, STXBP5, SNORA13, PTP4A2, SYAP1, GCC2, RNF157, PPID, PAAF1, EXOC6,
MIR4453HG, PGBD2, RIC8B, CYP51A1, RFX5, KCNAB2, TRIM13, RSF1, TFB2M, FBXO9, EIF2B4, LOC256880, ESYT2, USP33, TRIM52-AS1, CDON, NFYC-AS1, PODXL2, CASP8AP2, SNORD35B, MTFMT, DNALI1, LIX1L, DFFB, MRPL24,
DGKD, RAD54L, FGFBP3, STK32C, VKORC1, SCCPDH, DCP2, TIA1, SSR1, KDM4A-AS1, UBE2B, DBF4, SCARNA16, ADARB1, LOC100289561, ZNF691, MIGA1, MSL1, MIR3658, LRRC40, MOB1B, USP3-AS1, CDC73, SNORD48, LOC100288637,
PPIP5K2, SNORD46, SLC25A1, PPP4R2, FAM133B, FUBP1, MESP1, RABIF, ZNF428, EMSY, GET1, TATDN3, LOC100507634, CFP, RPF1, PTOV1-AS1, SNORD44, LRRC27, KCTD6, USP27X, SMARCA5, KIAA1586, RGS11, ZNF672, AKAP11,
AFF1, NCAPG2, C2orf76, SENP6, CEP350, PRP4K, EEF1AKMT2, NEIL2, MGAT5, APPL1, ANP32E, CRTC3, LHX4-AS1, TLCD3B, KAT6B, UBA1, GPR155, FBXO11, ZNF445, THAP5, OXSR1, EIF3A, PAN3, CCDC112, ZKSCAN1,
TSPAN12, SELENOP, NODAL, OVOL3, NIPA1, ZNF48, FN3K, PHF13, PLEKHA3, LOC100130428, ZRSR2, ANKRD17, GPAT4, LCORL, LINC00999, CERK, LHX4, UBE2G2, BATF3, C5orf34, SCML2, UBQLN4, ADSL, LOC728743, TBK1,
DSTYK, INTS7, ANKRD40, GPR135, TDRKH, HCN3, VPS37D, SNORD103B, LINC01560, FNIP2, SDHC, RBM33, EIF1B, RIOK2, MT-TS1, RBM6, RNGTT, PPP3R1, SMC1A, TMEM161B-DT, MTMR9, PMS1, MT-ND4L, YTHDF2, CCNJ,
POM121, DYNC2I1, RFXAP, MT-TT, INPP5B, UBE3A, ATAT1, C10orf88, SUGP2, SMA4, PEX1, PIP4K2B, ANKDD1A, EPS15, MT-TD, NOM1, MOSPD3, NSD3, SACM1L, DIXDC1, ZNF93, MAFG-AS1, ZBTB41, DCAF10, DDX46,
MPHOSPH9, SYCP3, MT-TS2, DXO, ZNF292, ZNF184, CYFIP2, ZBTB44, SKP1, LOC100507564, DDX59, TMEM183A, LOC730098, RBM48, FDFT1, MED14, RPL23AP53, CCT6A2P, PPP2R1B, TLCD5, FHIP2A, ELK1, USP9X, TNKS2, CATSPERE,
BTF3L4, PAXBP1-AS1, MIR4701, ZRANB1, ATPAF1, SHLD2, UBL3, RGL4, TOP2B, RPS6KC1, PCMTD2, SNX14, RAB40B, NAIP, AP3M1, SSBP2, PPM1M, CHEK2, MAPK9, ZC3H6, NIT1, DDX6, RASSF2, ARHGEF9, C20orf96,
RTN3, MIR2277, TMEM97, DRC2, NME4, PIKFYVE, LOC100652972, FOXD2-AS1, LRP2BP, LAGE3, MIR1914, IQCC, FBXO5, ZDHHC21, KLHL8, SNORD21, ERVK13-1, HINT1, GCSHP3, SFMBT1, PGCKA1, VAMP4, LOC100506472, PARD6A, ZNF880,
TTC33, M1AP, RBM3, ENOPH1, CYP2U1, FP6628, USP21, IL17RB, APRG1, CEP43, UBE2J1, LOC730101, CENPQ, ZSCAN16, LOC100506127, TPR, SETDB1, RPS6KA3, SNORD38A, CTBS, UBE2Q1, NR2C2, AGO3, PIAS2, RBMX,
LMNB1, ZNF670, CDKL3, ASTN2, GLO1, ZDHHC17, BRSK1, PEAK1, RGMB, TSACC, ACADM, VDAC1, ZC3H13, MIR106B, PPP1R3E, NEB, TRIM54, MDM2, OPN1SW, SNED1, MIR3934, PRKX, AQP11, PAXIP1-DT, E2F6,
SNORD98, KIF11, KHK, TTC21B, SLC2A13, HCG27, PODXL, LOC100506136, EDEM3, FBXL4, PXYLP1, NCOA1, AIRIM, RINT1, SNORA71B, XRRA1, ZNF3, SLC25A15, SSR4P1, BRAF, DCP1A, ORC2, TPM3P9, SNORD58C, CSNK2B,
LOC283335, PHF10, TUT4, ZNF251, ZKSCAN8, MIR555, PIAS1, COLGALT2, KIRREL2, CREM, LMBR1, PGRMC2, UHMK1, PMS2P1, FAM184A, XPO4, EDRF1, ARMC2, CBLL1, ADSS2, SMCO4, LINC00641
